Organism: Caenorhabditis elegans
Source: WormEnrichr library GO Biological Process AutoRIF
Set type: genes linked to the term through PubMed papers that mention both

Genes (51):
ins-7, cpr-4, nsy-1, cebp-1, egl-9, tol-1, thn-2, nlp-29, atfs-1, bus-18, duox-2, F46C5.9, hif-1, srb-6, nlp-20, pdk-1, bus-1, ftn-2, mdt-15, daf-16, hlh-30, mth-1, wwp-1, ndx-1, bus-8,
lys-7, octr-1, tir-1, ins-1, srf-3, lbp-7, nhr-57, bcf-1, rle-1, sur-2, bus-12, daf-2, zip-2, elt-2, ttm-2, bli-3, ttm-1, pmk-1, bar-1, zip-4, cebp-2, lbp-8, acox-1.5, egl-5, spp-1,
skn-1

Set: defense response to bacterium (GO:0042742)
